GO term: neutrophil-mediated killing of gram-negative bacterium
Species: Homo sapiens
Database: Gene Ontology annotations
Description: The directed killing of a gram-negative bacterium by a neutrophil.
Identifier: GO:0070945
Synonyms: neutrophil mediated killing of gram-negative bacterium
Parent terms: is a neutrophil-mediated killing of bacterium; part of defense response to Gram-negative bacterium
Aspect: biological process
Evidence codes: IBA biological aspect of ancestor; IDA direct assay; IEA electronic annotation; ISS sequence or structural similarity

Genes annotated directly (4):
- ELANE (elastase, neutrophil expressed): involved in, IDA in interaction with taxon 287 PMID:20421939; IDA in interaction with taxon 562 PMID:20421939
- F2 (coagulation factor II, thrombin): involved in, IDA in interaction with taxon 287 PMID:20421939; IDA in interaction with taxon 562 PMID:20421939
- DAO (D-amino acid oxidase): involved in, ISS; IEA
- TREM1 (triggering receptor expressed on myeloid cells 1): involved in, IBA
